GO term: tRNA 5'-leader removal
Species: Sus scrofa
Database: Gene Ontology annotations
Description: Generation of the mature 5'-end of the tRNA, usually via an endonucleolytic cleavage by RNase P.
Identifier: GO:0001682
Synonyms: tRNA 5' leader removal
Parent terms: is a tRNA 5'-end processing
Aspect: biological process
Evidence codes: IBA biological aspect of ancestor; IEA electronic annotation

Genes annotated directly (6):
- POP1 (POP1 homolog, ribonuclease P/MRP subunit): involved in, IEA; IBA
- POP5 (POP5 homolog, ribonuclease P/MRP subunit): involved in, IEA; IBA
- PRORP (protein only RNase P catalytic subunit): involved in, IBA
- RPP25 (ribonuclease P and MRP subunit p25): involved in, IBA; IEA
- RPP25L (ribonuclease P/MRP subunit p25 like): involved in, IBA
- RPP38 (ribonuclease P/MRP subunit p38): involved in, IEA; IBA

Genes annotated directly: involved in, IEA (6):
- POP4 (POP4 homolog, ribonuclease P/MRP subunit)
- POP7 (POP7 homolog, ribonuclease P/MRP subunit)
- RPP21 (ribonuclease P/MRP subunit p21)
- RPP30 (ribonuclease P/MRP subunit p30)
- RPP40 (ribonuclease P/MRP subunit p40)
- SSB (small RNA binding exonuclease protection factor La)
